P00046 Oxidative stress response
Mus musculus, miEAA, miRWalk Pathways mature

microRNAs (47):
mmu-let-7b-5p, mmu-let-7c-5p, mmu-miR-101a-3p, mmu-miR-106b-5p, mmu-miR-122-5p, mmu-miR-124-3p, mmu-miR-136-5p, mmu-miR-141-3p, mmu-miR-143-3p, mmu-miR-146a-5p, mmu-miR-149-5p, mmu-miR-15a-5p, mmu-miR-16-5p, mmu-miR-17-5p, mmu-miR-181a-1-3p, mmu-miR-181a-5p, mmu-miR-195a-5p, mmu-miR-19b-3p, mmu-miR-1a-3p, mmu-miR-200b-3p, mmu-miR-200c-3p, mmu-miR-20a-5p, mmu-miR-210-3p, mmu-miR-223-3p, mmu-miR-24-3p,
mmu-miR-26a-5p, mmu-miR-27b-3p, mmu-miR-297a-5p, mmu-miR-29b-3p, mmu-miR-301b-3p, mmu-miR-30e-5p, mmu-miR-324-3p, mmu-miR-340-5p, mmu-miR-34a-5p, mmu-miR-34b-5p, mmu-miR-34c-5p, mmu-miR-362-5p, mmu-miR-425-5p, mmu-miR-449a-5p, mmu-miR-451a, mmu-miR-497a-5p, mmu-miR-503-5p, mmu-miR-709, mmu-miR-758-3p, mmu-miR-7b-5p, mmu-miR-9-5p, mmu-miR-92a-3p
